# renal hypoplasia

Organism: Homo sapiens
Source: Harmonizome dataset HPO Gene-Disease Associations
Set type: phenotype
Association: gene-phenotype associations by mapping disease genes to disease phenotypes
Measurement: association by data aggregation

Hypoplasia of the kidney. (Human Phenotype Ontology, HP_0000089)

Genes (32):
- PAX2 (paired box 2)
- RAB40AL (RAB40A like)
- ATRX (ATRX chromatin remodeler)
- ROBO2 (roundabout guidance receptor 2)
- CHD7 (chromodomain helicase DNA binding protein 7)
- RNU4ATAC (RNA, U4atac small nuclear)
- JAG1 (jagged canonical Notch ligand 1)
- PQBP1 (polyglutamine binding protein 1)
- LRP4 (LDL receptor related protein 4)
- NIPBL (NIPBL cohesin loading factor)
- NAA10 (N-alpha-acetyltransferase 10, NatA catalytic subunit)
- FREM2 (FRAS1 related extracellular matrix 2)
- FRAS1 (Fraser extracellular matrix complex subunit 1)
- FAT4 (FAT atypical cadherin 4)
- GLI3 (GLI family zinc finger 3)
- GRIP1 (glutamate receptor interacting protein 1)
- DHCR7 (7-dehydrocholesterol reductase)
- SALL1 (spalt like transcription factor 1)
- STRA6 (signaling receptor and transporter of retinol STRA6)
- DCHS1 (dachsous cadherin-related 1)
- BMP4 (bone morphogenetic protein 4)
- REN (renin)
- WDR19 (WD repeat domain 19)
- PTEN (phosphatase and tensin homolog)
- SEMA3E (semaphorin 3E)
- PDE6D (phosphodiesterase 6D)
- HNF1B (HNF1 homeobox B)
- PUF60 (poly(U) binding splicing factor 60)
- KCTD1 (potassium channel tetramerization domain containing 1)
- MUC1 (mucin 1, cell surface associated)
- SALL4 (spalt like transcription factor 4)
- PIEZO2 (piezo type mechanosensitive ion channel component 2)

Link: http://compbio.charite.de/hpoweb/showterm?id=HP:0000089
